diabetic autonomic neuropathy
Homo sapiens, Alliance of Genome Resources disease annotations

Identifier: DOID:11503
Synonyms: diabetic autonomic neuropathies
Parent terms: is a autonomic neuropathy; is a diabetic neuropathy
Evidence codes: IAGP association of genotype and phenotype

Associated genes (1):
- MIR499A (microRNA 499a): implicated, IAGP PMID:29108839
